GO term: 5'-deoxyribose-5-phosphate lyase activity
Species: Canis lupus familiaris
Database: Gene Ontology annotations
Description: Catalysis of the reaction: a 5'-end 2'-deoxyribose-2'-deoxyribonucleotide-DNA = (2E,4S)-4-hydroxypenten-2-al-5-phosphate + a 5'-end 5'-phospho-2'-deoxyribonucleoside-DNA + H+.
Identifier: GO:0051575
Synonyms: 5'-deoxyribose phosphate activity
Parent terms: is a carbon-oxygen lyase activity; is a catalytic activity, acting on DNA
Aspect: molecular function
Evidence codes: IEA electronic annotation

Genes annotated directly (1):
- XRCC5 (X-ray repair cross complementing 5): contributes to, IEA

Genes annotated directly: enables, IEA (5):
XRCC6, POLQ, POLL, POLG, POLB
